Gene-disease associations from all sources, text mining included, DisGeNET
Organism: Homo sapiens

OPTIC ATROPHY 11: YME1L1
OPTIC ATROPHY 2 (disorder): OPA2
OPTIC ATROPHY 4 (disorder): OPA4
OPTIC ATROPHY 5 (disorder): DNM1L, OPA5, YARS2
OPTIC ATROPHY 6 (disorder): OPA6
OPTIC ATROPHY 7 (disorder): TMEM126A
OPTIC ATROPHY 8: OPA8
OPTIC ATROPHY 9: ACO2, POLR3H
OPTIC ATROPHY AND CATARACT, AUTOSOMAL DOMINANT: OPA3
OPTIC DISC ANOMALIES WITH RETINAL AND/OR MACULAR DYSTROPHY: SIX6, C14orf39
OROFACIAL CLEFT 10: SUMO1
OROFACIAL CLEFT 11: BMP4
OROFACIAL CLEFT 15: DLX4
OROFACIAL CLEFT 5: MSX1, SUMO1
OROFACIAL CLEFT 6, SUSCEPTIBILITY TO: IRF6
OROFACIAL CLEFT 7: NECTIN1
OROFACIAL CLEFT 8: TP63
OROFACIODIGITAL SYNDROME XIV: C2CD3
OROFACIODIGITAL SYNDROME XV: KIAA0753
OROFACIODIGITAL SYNDROME XVI: TMEM107
OROFACIODIGITAL SYNDROME XVII: INTU
OROFACIODIGITAL SYNDROME XVIII: IFT57
ORTHOSTATIC HYPOTENSION 1: DBH, DBH-AS1
ORTHOSTATIC HYPOTENSION 2: CYB561
OSTEOARTHRITIS SUSCEPTIBILITY 1: FRZB, TLR8-AS1
OSTEOARTHRITIS SUSCEPTIBILITY 2: MATN3
OSTEOCHONDRODYSPLASIA, COMPLEX LETHAL, SYMOENS-BARNES-GISTELINCK TYPE: TAPT1
OSTEOFIBROUS DYSPLASIA, SUSCEPTIBILITY TO: MET, TBC1D32
OSTEOGENESIS IMPERFECTA, TYPE I, MILD: COL1A1
OSTEOGENESIS IMPERFECTA, TYPE IIC: COL1A1
OSTEOGENESIS IMPERFECTA, TYPE III/IV: COL1A1
OSTEOGENESIS IMPERFECTA, TYPE IX (disorder): PPIB, SNX22
OSTEOGENESIS IMPERFECTA, TYPE X: SERPINH1
OSTEOGENESIS IMPERFECTA, TYPE XI: FKBP10
OSTEOGENESIS IMPERFECTA, TYPE XII: SP7, FKBP10, BMP1
OSTEOGENESIS IMPERFECTA, TYPE XIII: BMP1
OSTEOGENESIS IMPERFECTA, TYPE XIV: TMEM38B
OSTEOGENESIS IMPERFECTA, TYPE XIX: MBTPS2
OSTEOGENESIS IMPERFECTA, TYPE XV: WNT1
OSTEOGENESIS IMPERFECTA, TYPE XVI: CREB3L1
